Organism: Xenopus laevis
Source: Gene Ontology annotations
Aspect: biological process
Evidence codes: IEA electronic annotation; ISS sequence or structural similarity

Genes annotated directly: acts upstream of or within, IEA (12):
plxnb1.L, palmd.L, palm2akap2.S, palm.S, rhov.L, palm.L, rhou.S, palmd.S, palm3.L, rhou.L, palm3.S, plxnb1.S

Genes annotated directly: acts upstream of or within, ISS (5):
- fam171a1.L (family with sequence similarity 171 member A1 L homeolog)
- lpar1.L (lysophosphatidic acid receptor 1 L homeolog)
- lpar1.S (lysophosphatidic acid receptor 1 S homeolog)
- popdc1.L (popeye domain cAMP effector 1 L homeolog)
- popdc1.S (popeye domain cAMP effector 1 S homeolog)

Further genes annotated to more specific terms (2):
- septin7.L (septin 7 L homeolog)
- wdpcp.L

GO term: regulation of cell shape
Any process that modulates the surface configuration of a cell.
Identifier: GO:0008360
Parent terms: is a regulation of cell morphogenesis; is a regulation of biological quality
Child terms with annotated genes: regulation of embryonic cell shape (2)
